Organism: Xenopus laevis
Source: Gene Ontology annotations
Aspect: molecular function
Evidence codes: IEA electronic annotation

Genes annotated directly (1):
- cth.L (cystathionine gamma-lyase L homeolog): enables, IEA

GO term: homocysteine desulfhydrase activity
Catalysis of the reaction: L-homocysteine + H2O = 2-oxobutanoate + hydrogen sulfide + NH4+ + H+.
Identifier: GO:0047982
Parent terms: is a carbon-sulfur lyase activity
